Organism: Mus musculus
Source: miEAA, miRBase Seed family mature

microRNAs (1):
- mmu-miR-345-5p

microRNA set: CUGACCC
